PMC8901817-13238 2021 860 MOESM4 ESM.xls-Exo Up hPMSC-Upstream Regulator
Homo sapiens, Enrichr library Rummagene signatures

Study: PMC8901817
Set type: gene sets mined from supplementary tables of open-access papers
Resource: https://rummagene.com/

Labelled up (1557):
RPS12, RNF111, HMG20A, NFKBIE, EIF2AK2, PTAFR, LILRA3, NRAS, PROCR, CSF2RA, TGFB1I1, LRRC26, YY1, RAP1GDS1, CDH5, ELL, IL11, CD200, ELANE, POSTN, POU4F2, BIRC5, ELK3, ATF3, CDK2,
ATAD2, NUPR1, TGFB1, IFNA16, PTH, SIX5, CCND2, BDNF, DAB2, PDE4D, UGDH, SPRY1, DLX4, TEAD1, ELF3, LAMA4, SUMO2, TFRC, FAT1, IGF2BP1, HCRT, MSTN, BTC, PKNOX1, NSD2,
CRH, MYB, MCM7, IL1A, MDM2, ORC2, MAP3K1, AHR, PDLIM2, SMAD4, WWTR1, NAE1, CD24, STAT3, ST6GAL1, HOXB1, UBE3A, TFF2, LY6E, TNFSF11, RARB, FMR1, ATG7, MED1, BMI1,
PRKAR2B, ADCY1, IFNA1, UTP18, PCSK9, NOS1, RPTOR, FGFR3, PDGFB, ATE1, FBXO25, MAP2K4, STAT5A, C1QL1, KCNQ4, H4C15, TAB1, SOX4, PTPRJ, SQSTM1, APOA1, SOX9, ERBB2, TLR7, RPL5,
CCL2, ITGB1, MARCHF3, RBBP8, PHLDA1, SLC16A2, ITK, BMP7, HEXIM1, BMP2, PORCN, IFT20, ADCYAP1, TYROBP, ZBTB17, ZBED6, SRGAP1, PNN, LPAR3, LILRA6, PRKG1, EP400, SHC1, RBM5, RPS6KA5,
HMOX1, BTRC, IL7, CEBPB, MYCN, OTUB1, TGFBR1, DAPK3, COL18A1, MAX, APOA2, SIRT1, ELF5, SIRPA, WRN, GLI2, CSNK2A1, PCYT1A, IL2RB, RARA, YBX3, PAPPA, S100A7P3, KDM3A, ACTB,
RAB11FIP3, HTATIP2, LMNA, ILK, GATA1, RUNX3, ARHGDIG, EIF4G1, IFNA17, LILRA4, BMP4, EGR4, POLR2A, SOX17, FOXD1, GCLM, URI1, CCNA2, AIP, PRKAG3, HPSE, LEP, SENP6, AGT, SMURF2,
HSPG2, SHH, CSF1, RPS18, PDGFD, KSR1, CMKLR1, FGFR2, CXCL2, KAT6A, GNB1, HOXA9, RHOB, SUCNR1, IFNA2, TEAD2, ATP8A2, RFX1, CR1, CD244, CXCR4, IFNG, EPHX2, SMPD2, RUVBL2,
JAK1, IFNA10, E2F2, IFNB1, GAST, SOX10, H4C13, INHBA, CHD7, NOTCH3, WNT7B, OGT, GNAQ, CDK12, ANGPT1, PPARD, TCF3, TNFRSF11B, EFNA5, HOXB13, PDGFC, NCF1, CHD1, BCKDHA, CBX7,
MYOCD, PRKCB, THBS1, UCN, FOXP3, ADRA1B, NELFA, ITGA9, RPRD1B, IGF1R, MGAT5, KDM4A, NT5E, RC3H1, PAK2, RASA1, GFAP, CDKN1C, GAS2L3, ALK, GRP, IHH, CTNNAL1, LAMB1, RBL1,
GSTO1, DESI2, PRMT1, TKT, F7, IRAK4, MED13L, NIBAN2, SREBF1, USP48, TREM1, VCAN, NR3C2, NLRP7, MAPK1, REN, RETN, TSC2, CANX, PRKACA, KIT, PRRX1, CDK5R1, PRKCA, HIRA,
ARRB2, CCN1, IL10, IKBKB, MECP2, HOXB4, EHF, EGR1, RAD9A, B9D1, DCAF1, DKK1, MBD3, OTUD7B, CHRM3, CSRP3, DIO2, CD160, F3, ARHGEF11, KNG1, FEZF1, CD36, PLAT, TASP1,
AHCY, NELFCD, F2R, PTBP3, NAB2, TGM2, PDZK1IP1, CBFA2T3, THRA, PRKD1, MAPK3, DTX1, APP, TET1, GHRHR, MEFV, SAMD4A, TMSB4X, SP6, DLL4, ZNF451, ALOX15, RHOA, INHA, CDKN3,
JAK3, EZR, LYL1, CSF2, E2F3, PLAUR, MEF2D, E2F5, H4C5, CD99, SFTPA1, N4BP1, ATF5, KDM5B, USP8, ADM, EGLN1, BTG2, ADAM10, CDH1, AFP, ITCH, LY96, CISH, CTBP2,
NLRP3, RBPJ, ZYX, DNAJB6, NANOGP8, TFE3, HSPB1, RBCK1, MST1L, XDH, FOSL1, MIF, RAX, AGER, ITGB3, VDR, HRAS, MST1, IFNA5, ZMIZ1, ERN1, SIN3A, SFRP1, ING2, EEF1A1,
NANOGP1, LIMS1, RYBP, E2F8, ARID4A, TP73, TXNIP, MYOD1, MUC1, LGALS3, CRY2, GDF2, NRIP1, SMARCA4, NMU, RBM14-RBM4, CBX5, CLOCK, ZFP36L2, HMGA1, CDK8, VLDLR, NDRG1, LILRB1, ADAM17,
AMOT, CD40, ATP6AP2, NAMPT, CCNT1, ATF2, GLI3, PTH1R, SRD5A1, BCL2L11, NRXN1, KMT2A, EBF2, IKZF1, TET2, SDC4, MGP, NKX2-1, TRIM16L, GTF2I, PTGS2, ERF, CAPNS1, HSP90AA4P, CDH16,
RNF187, MCM2, CDC27, PTPN3, H4C3, UXT, PRKACB, CTNNB1, BAMBI, MEP1A, ACVRL1, MXD1, PTP4A3, EED, FGF2, ATP7B, CDKN1A, TEX11, INSIG1, EZH2, HOXA5, ITGAX, TLR4, DSCAM, SEPTIN9,
CASR, IGF1, APC, EFNA4, PPP2R2A, PRKD2, H4C16, CCND1, H4C12, PAK1, PROC, SAFB2, ELMO1, NTF4, HOXA4, ZNF735, H4C8, SMAD6, ROR2, PHF8, ETV1, PKM, GIT1, CIP2A, STX6,
TGFB3, SH3KBP1, ZNF486, HBP1, RET, INS, NRP1, GCOM1, CXCL1, MKI67, TOR2A, TLN1, FGF21, FLII, PBX2, DIAPH1, CBX3, HOXA10, IKZF3, WT1, CHEK1, NFKBIA, GNA15, TRAF2, NCOR2,
SIN3B, IL2RA, MAPK10, ELAVL4, SND1, RBM14, ACOX1, HYAL1, CSF2RB, GPC6, CTCF, HDAC5, ANXA2, DUSP1, MAP2K5, TNFSF13B, S100A6, TSC22D3, E2F7, HCAR3, LRAT, HSPB2, NCOA1, ITGA6, PPARA,
TEAD3, NFYC, DOCK8, TRRAP, MEF2C, EFNA2, VHL, SPI1, HOXB5, SPP1, HMGB1, ZFPM2, NTRK2, CIC, FANCA, PTGER2, NREP, RALA, S100B, KLF11, FOXK2, PIN1, BLNK, NLRP12, LILRB2,
CREB1, E2F1, BCL2, REST, TCIM, IKBKG, NTF3, TFAP2A, CLDN7, TSC22D1, AR, RBL2, RPS6KA2, SELP, SERPINE1, FOXO3, DAB1, PLAG1, RACK1, TPM3, BPIFB1, AZGP1, IL27, DLC1, PTEN,
CHUK, TFPI, SPTBN4, ARRB1, IRF4, PBX1, CCL3L1, PIM2, PTGDS, IL1B, EGFL7, PRKCE, TCF4, KDM2B, S100A9, PRDM1, HSD17B12, IFNA14, RAC1, TGFBR2, NOSTRIN, SERPINH1, MMP1, MTA1, TGFBR3,
BCL2L1, F2, TFAM, BRAF, CD40LG, CCNK, PLSCR1, HDAC2, ALOX12, ETV3, PLAU, PIAS1, ABCA1, RBX1, NFKB1, RAD51C, HABP2, KCNMA1, KDM8, CEBPD, LBH, E2F6, ATR, ING1, MED13,
PITX2, CUX1, DGKE, PIM1, H4C14, ACTN4, IFNA6, HBB, AKR1B1, CASZ1, BSG, EXT1, BRCA1, FKBP8, ENG, HELLS, SP1, IRS1, PROK1, PRDX2, KLKB1, ELK1, FOXO1, WTAP, BGN,
ZMIZ2, PML, GPER1, ESR2, BARD1, ACAT1, MTOR, BUB1B, HSF2, SOD1, YBX1, CUL1, ALDH1A2, BRD4, H1-2, PSEN1, LCN2, TRPC1, HAND1, E2F4, H4C4, STRAP, CX3CL1, BRD7, LEF1,
ORC1, LRP6, DICER1, KMT5B, KLHL2, MEOX1, PCLAF, XIAP, JAK2, TBX2, TGFA, ESR1, PMP22, GPNMB, CKS2, GPC3, PPP5C, FSHB, PSMB11, SP2, MYZAP, HOXA3, IL36RN, PTK2B, NLRP2,
IFNA8, RB1CC1, HMGCR, ORAI3, ASAH1, PELP1, FGFR1, GCH1, RUNX1, TIFA, MIA, STEAP3, NHLH2, ITGAV, DVL2, SH2B2, NPC1, HGF, PFKFB3, ATF4, IL1R2, GNB2, SH2D5, BCAR1, HSP90AA1,
SPHK1, PTTG2, MED12, PRKCZ, SUMO3, MAP2K2, BAG1, INTS11, MET, KIDINS220, ANGPT2, HDAC6, SPRY2, NPSR1, SRSF3, OGA, CDKN1B, EFNA3, PTGES3, EIF4G2, ABCC9, TLE1, IL33, DAPK1, MCM4,
DGKA, ONECUT1, FGFR4, SERPIND1, STAT6, ELK4, DNMT3A, KAT2A, WNT2, MED16, CXXC4, ID1, CCDC88C, SNIP1, CHGA, TPR, FAM3B, TAF4, ELN, NCF1B, PCDH11X, PPIF, IL5, RAD21, MST1R,
CCNE1, IFNA7, BMPR2, LRPAP1, SEL1L, PTGES, RPL23A, SPTAN1, LPAR2, EHMT1, CDK19, LEPR, ORC6, TGIF1, RNF20, RLIM, CCL15, FGF1, YWHAE, ID2, SMARCB1, SUZ12, TAP1, LIF, HOXC5,
MAP3K11, TRAF7, RPS15, HOXA13, CIDEC, FGF8, NANOG, EIF3I, MESP2, THPO, CITED2, KDM4C, PTGER1, TNFSF10, PYGO2, FZR1, NUCB2, NF1, PLK1, PF4V1, CAV1, TLX1, KPNB1, ELAVL1, ITGA5,
MAML1, ACP1, LGI1, EDN3, MAP3K5, GMFG, MYD88, SFN, ACVR1, IL15, NR0B2, CEBPA, FBXL16, PRKAA2, HSPB6, H4C11, IL2, YY1AP1, CREM, LILRA2, SUV39H1, MAD2L2, LIN9, C5, PARK7,
SMAD2, STAT1, MGAT3, BTK, PTPN6, PDPK2P, NELFE, COL9A1, NPPA, KDM3B, P2RY2, PAX5, CCN4, HSPD1, ARAF, NMB, AJUBA, CCN5, FOSL2, VIM, GPS1, MEF2A, TCF7L2, DIO3, MAPK14,
PTP4A1, MIB1, PLA2G4A, PAX8, TAF4B, DPY30, EIF2AK1, TLR3, GATA6, ARNT, RCOR1, MFN2, RPS6KA3, LSP1, CARM1, TBX5, CCL3, KLHL3, CRBN, LIN28A, PARPBP, SAV1, KIF1B, NFATC2, FANCG,
TRPS1, NHERF2, RAF1, WNT1, GSK3B, GNMT, GCLC, STAU1, MAPT, RBP4, NFAT5, PTK2, SLC48A1, GPR17, PPP1R13L, STMN1, KRAS, HIF1A, CDKN2B, FASN, IL1R1, HNF1B, APOA4, RARRES2, CD44,
SIRT6, DCN, ETS2, LGALS1, ATF6, POU5F1, APEX1, MASTL, DACT3, ITGA2, SF1, BNIP3L, S100A7, MKNK1, IL6, POU2F2, SAMSN1, NOTCH4, JAG2, SLC40A1, CHI3L1, GNRH1, CDK9, LPAR1, STAG1,
WNT7A, FLCN, HIF1AN, MLLT3, IFNA21, RELA, EGF, ABI1, ANKH, KLB, ERBB4, RPS6KA1, AVP, LPL, MBD2, JAG1, TICAM1, SSRP1, VTN, PTPRB, IRF6, HIVEP2, IFNA4, TNFSF14, OSM,
MAPK12, CPEB1, STK11, FUBP1, RING1, ASCL2, SPZ1, AMOTL1, TNFSF13, S100A7A, SPRY4, H2AZ1, MEOX2, CCKAR, SFRP4, NR1D1, ACVR2A, SHCBP1, ADRA1D, GADD45A, ZEB1, PTTG3P, ADAM12, BRD2, MAPK8IP1,
POU5F1B, RUNX2, PTPRC, TNF, ISX, NSD3, COL4A3, CGA, C9, H4C2, TMPRSS4, MAPK7, SNW1, CPXM1, GDNF, POLR2M, TAC1, PTX3, NCOA3, PLK2, ZNF217, FOSB, UBE2I, NOTCH1, P2RY1,
PPBP, ENO1, ETV5, NRG2, NOS3, FLT3, ERG, TNKS, GON4L, PELI2, SPINT1, SULT2B1, CCL3L3, CD38, FGF7, PRKG2, MAPKAPK2, PBRM1, GNAS, DYRK1A, MTA3, CTSB, TIMP3, IDH1, ATM,
GJA1, RANBP9, FOXL2, ZBTB16, MYT1, HDAC3, AXIN1, CRY1, ZNF722, TRIB3, HBD, AMOTL2, VEGFA, SRSF1, TFDP3, FANCC, NDN, PDGFRA, MC4R, SNAI1, AGA, HSF1, ASCL1, EPHB4, PGF,
TFAP4, ACVR1C, NFYB, DDR2, PON1, SMOC2, CDX2, RAP1GAP, KIF3A, ADRA2B, RCAN1, SKP2, NEDD9, SPARC, COMMD3-BMI1, LILRA1, BPI, YOD1, CHADL, SASH1, SRY, NME3, NKX2-3, PKD1, MAPK9,
FAS, PHIP, CD9, EDN1, ERBIN, LILRB5, ROCK2, PIAS2, HCAR2, NGFR, SMAD7, PTTG1, CCL5, MCF2, FERMT2, G0S2, PAX9, NR1H3, H4C9, NR4A1, LCAT, SBDS, CCN2, PTHLH, TNIK,
MITF, NCF1C, AIMP1, ARID1A, HSPB8, ZFP36, SOX7, OLR1, SUFU, AREG, KRT14, ROCK1, EIF4E, SCAP, GPS2, MRTFB, CD28, GLI1, PIK3CA, TEAD4, SNCA, JUNB, ANXA1, ITGB4, FOXC1,
STAT4, PCM1, CAT, ELL2, TOP2A, REL, JUN, ARHGAP31, MAP3K10, PDPK1, CBFB, CXCL3, ITGA3, ENPP2, PARP1, XRN2, FBN1, ICAM1, C1QA, FBXW7, IFNA13, LNX2, GATA4, TXN, ST14,
IPMK, SYVN1, ADORA2B, CXCL12, GDF15, KLF6, BIRC8, IGFBP1, HAS1, RALGDS, TNFRSF14, EIF3M, ARSA, PROK2, ETV4, CCK, DDX17, PRKCD, KLF2, EPO, EP300, MCM3, SP110, MAPK8, ETS1,
WNT3A, KAT2B, IRS2, TIMP1, AGTR1, COMMD1, RGCC, SETD2, FOXF2, CDC73, CNR2, NEURL1, TOPBP1, IGFBP2, RND3, S100A8, IGF2, CFLAR, ADIPOQ, ADAMTS18, TRAF3IP3, LAMA3, LMO2, HUWE1, NME1,
RRP1B, SKIL, TFDP1, LDLR, NR4A2, HOXC8, DSCAML1, RASSF1, ETV6, EPAS1, ICMT, MMP9, ZNF679, CCND3, ARF1, GNA13, TRIM33, HDAC1, MMP2, PINK1, CALCA, WBP2, UPF1, PRSS8, HIC1,
CCN3, GAL3ST1, TRIM16, FOXO4, IAPP, PFKFB4, GDF7, GFRA2, H4C6, DLX2, PRKAA1, ID3, SYK, TRPM2, IL20RA, HES1, ADRA1A, DLK1, FN1, DGAT2, MAP2K1, SKI, SMAD3, GNL3, REV1,
AKT1, FGF19, CDC42, MVP, BMAL1, AHNAK, PRKDC, ATF1, PAX6, AFF1, FFAR1, IL1RN, WDTC1, S1PR2, CDK1, PRDM5, SOX8, ZNF423, HMGN1, ACSL4, POU4F1, CCL18, BMX, CDC20, CYP24A1,
MAP3K8, SUB1, SMAD1, TMEM231, SENP2, NUCLEOLIN, F2RL1, OMG, MECOM, GNA14, CARTPT, SMARCE1, GAS7, CTSS, CSNK2A3, ERBB3, KLF5, GNL2, SMO, ADAM9, INSR, S1PR3, TGFB2, ADRB3, DACH1,
LIPE, SP3, ADA, LTB4R2, PNPLA1, DMD, SCN1B, RPS11, KCNJ2, SRC, PDCD10, TNFAIP8, PIK3R1, GABPB1, SUPT16H, COL5A1, NR2F1, NRG1, DRD1, IL4, FOXG1, PPM1D, NEUROG1, FEV, KMT2D,
NF2, SOX2, ATN1, PDCD4, RPL11, ACTL6A, RPL35A, HSPB3, STK40, LHX6, CDKN2A, YAP1, SPDEF, PXN, EEF1A1P5, CAMK1, FOXF1, PLCG1, PPARG, RXRA, TP53, ID4, VIP, BIRC3, SFTPA2,
HIF3A, CAMK4, ACE2, CCAR2, AURKB, CTSG, FOXM1, JUND, EPCAM, CTLA4, PHF21A, GDF9, EHMT2, BMP10, TTYH1, TP63, ASXL1, RB1, JARID2, MACROH2A1, HOXD3, ANXA2P2, DGCR8, LSM1, CREBBP,
EOMES, MEMO1, NAA30, NTS, EGR3, MEX3A, CDC25B, HLX, BMP15, IL17A, PCGF2, NET1, RAB7A, APBB1, LDB1, EWSR1, FGF4, DNMT3L, DES, FLI1, CHFR, PDX1, EBI3, RAB23, FADD,
H4C1, COPS8, RARG, ADAM19, TCF15, SNRK, PCDH11Y, KMT2E, SP100, MXI1, TOB1, SCX, PURA, COLQ, EGFR, AKIRIN2, MEN1, MYBL2, PRCP, BMP6, CSK, IGFBP3, CHRM4, HAND2, NR5A2,
STX2, TFDP2, CLDN2, KLK4, SENP7, HNRNPA2B1, GLP1R, AGR2, TERT, USP1, THRB, NOX4, RABL6, DDIT3, TAL1, MEP1B, BATF2, ADAMTS1, PSMD10, CELA1, RPL12, HDAC4, HMGB2, HNF4A, FYN,
TNC, CDK4, NKX6-1, CUL4B, WNT5A, CKAP2L, IL31, IL13, CYP19A1, SCARB1, TWIST1, STIM2, EPHB1, NGF, LTBP1, LCK, PLG, GLS, CKS1B, FTO, IRF3, ACSL5, TNFRSF1A, CHRM1, ZNF506,
EIF3E, MRTFA, CTBP1, MPL, APOE, BHLHE40, PF4, PPP1CA, IL3, ZNF382, CSF3, TLR9, CFL1, EMP2, EPHA4, LRP1, GPI, SNAI2, CR1L, ROR1, GPR37L1, SLC5A8, PGR, F2RL3, KLF4,
EFNA1, LATS2, ABL1, IFRD1, WNT3, CPE, NFYA, SRF, MESP1, NR3C1, BCL3, PLA2G10, NSUN6, PLK4, NDUFA13, HIPK2, CCL23, PRNP, SH2B1, LLGL2, FOS, NR4A3, MYOC, HSPA9, PAX3,
HBEGF, F10, HTT, KDM1A, FLT1, RPL15, IL11RA
